oxidoreductase activity, acting on the CH-NH group of donors, oxygen as acceptor
Caenorhabditis elegans, Gene Ontology annotations

Catalysis of an oxidation-reduction (redox) reaction in which a CH-NH group acts as a hydrogen or electron donor and reduces oxygen.

Identifier: GO:0016647
Parent terms: is a oxidoreductase activity, acting on the CH-NH group of donors
Child terms with annotated genes: sarcosine oxidase activity (2); polyamine oxidase activity (2); L-pipecolate oxidase activity (2)
Aspect: molecular function
Evidence codes: IEA electronic annotation

Genes annotated directly (2):
- C15B12.1 (Putative sarcosine oxidase): enables, IEA
- C15B12.8 (sarcosine oxidasee (formaldehyde-forming)): enables, IEA

Further genes annotated to more specific terms (2):
- hpo-15 (Amine oxidase domain-containing protein)
- amx-3 (Amine oxidase domain-containing protein)
